GO term: GATOR2 complex
Species: Aspergillus nidulans FGSC A4
Database: Gene Ontology annotations
Description: A multiprotein subcomplex of the GATOR complex that regulates TORC1 signaling by interacting with the Rag GTPase. In human, this complex consists of WDR24, WDR59, MIOS, SEH1L, and SEC13. In S. cerevisiae, this complex is referred to as SEACAT and contains the Sea2p, Sea3p, Sea4p, Seh1p, Sec13p proteins.
Identifier: GO:0061700
Synonyms: SEACAT complex
Parent terms: is a protein-containing complex; part of Seh1-associated complex
Aspect: cellular component
Evidence codes: IBA biological aspect of ancestor; IEA electronic annotation

Genes annotated directly (2):
- sec13 (GTPase-activating protein SEC13): part of, IEA
- ANIA_04518 (WD repeat protein): part of, IBA
